# Childhood Embryonal Rhabdomyosarcoma

Organism: Homo sapiens
Source: DisGeNET, all sources
Class: Neoplastic Process

Score below 0.1, mostly text-mined (67):
- PAX3 (paired box 3)
- FOXO1 (forkhead box O1)
- DICER1 (dicer 1, ribonuclease III)
- MYOD1 (myogenic differentiation 1)
- YAP1 (Yes1 associated transcriptional regulator)
- IGF2 (insulin like growth factor 2)
- PAX7 (paired box 7)
- TP53 (tumor protein p53)
- DES (desmin)
- HRAS (HRas proto-oncogene, GTPase)
- MYCN (MYCN proto-oncogene, bHLH transcription factor)
- NRAS (NRAS proto-oncogene, GTPase)
- SOS1 (SOS Ras/Rac guanine nucleotide exchange factor 1)
- ACTB (actin beta)
- PARP1 (poly(ADP-ribose) polymerase 1)
- NR0B1 (nuclear receptor subfamily 0 group B member 1)
- AKT1 (AKT serine/threonine kinase 1)
- ALK (ALK receptor tyrosine kinase)
- BUB1B (BUB1 mitotic checkpoint serine/threonine kinase B)
- CAV1 (caveolin 1)
- CBL (Cbl proto-oncogene)
- CDKN1C (cyclin dependent kinase inhibitor 1C)
- COL11A2 (collagen type XI alpha 2 chain)
- DMD (dystrophin)
- EGFR (epidermal growth factor receptor)
- ERBB2 (erb-b2 receptor tyrosine kinase 2)
- ETV6 (ETS variant transcription factor 6)
- EWSR1 (EWS RNA binding protein 1)
- FGFR4 (fibroblast growth factor receptor 4)
- MTOR (mechanistic target of rapamycin kinase)
- GLI1 (GLI family zinc finger 1)
- HTC2 (hypertrichosis 2 (generalized, congenital))
- IARS1 (isoleucyl-tRNA synthetase 1)
- ICAM1 (intercellular adhesion molecule 1)
- KRAS (KRas proto-oncogene, GTPase)
- SMAD4 (SMAD family member 4)
- MDM2 (MDM2 proto-oncogene)
- MEF2C (myocyte enhancer factor 2C)
- MYOG (myogenin)
- NELL1 (neural EGFL like 1)
- NOTCH1 (notch receptor 1)
- YBX1 (Y-box binding protein 1)
- PIK3CA (phosphatidylinositol-4,5-bisphosphate 3-kinase catalytic subunit alpha)
- PIK3CB (phosphatidylinositol-4,5-bisphosphate 3-kinase catalytic subunit beta)
- PIK3CD (phosphatidylinositol-4,5-bisphosphate 3-kinase catalytic subunit delta)
- PIK3CG (phosphatidylinositol-4,5-bisphosphate 3-kinase catalytic subunit gamma)
- PTCH1 (patched 1)
- PTEN (phosphatase and tensin homolog)
- SGCA (sarcoglycan alpha)
- SNAI1 (snail family transcriptional repressor 1)
- SUV39H1 (SUV39H1 histone lysine methyltransferase)
- TAFAZZIN (tafazzin, phospholipid-lysophospholipid transacylase)
- TGFB1 (transforming growth factor beta 1)
- TH (tyrosine hydroxylase)
- VEGFA (vascular endothelial growth factor A)
- PROM1 (prominin 1)
- CD163 (CD163 molecule)
- EDIL3 (EGF like and discoidin domains 3)
- NCOA2 (nuclear receptor coactivator 2)
- CIB2 (calcium and integrin binding family member 2)
- HPSE (heparanase)
- HEY1 (hes related family bHLH transcription factor with YRPW motif 1)
- WWTR1 (WW domain containing transcription regulator 1)
- EIF3K (eukaryotic translation initiation factor 3 subunit K)
- SUFU (SUFU negative regulator of hedgehog signaling)
- KIDINS220 (kinase D interacting substrate 220)
- DUX4 (double homeobox 4)

UMLS: C0279612
